Organism: Mus musculus
Source: Enrichr library ChEA 2022
Set type: target genes near binding peaks of a transcription factor in ChIP experiments
Resource: https://maayanlab.cloud/chea3/

Genes (1533):
Aacs, Aatf, Abca13, Abcc5, Abcd2, Abl2, Acadl, Acer1, Acin1, Ackr5, Acsl1, Acta1, Acta2, Actr1b, Actr8, Adam21, Adam23, Adamts14, Adamts15, Adamts19, Adamts2, Adamts20, Adamts4, Adcy5, Adcy8,
Adh4, Adipor1, Adra1b, Aebp1, Agfg1, Ahi1, Aifm2, Aim2, Aire, Akap1, Akap10, Akap12, Aldh9a1, Aldoc, Alg10, Alg3, Alk, Alkbh3, Alox12, Alox15, Aloxe3, Amh, Amn, Angptl1, Ankrd28,
Ankrd44, Ankrd45, Ankrd52, Ankrd55, Anks3, Ano7, Ano8, Antxr1, Anxa6, Ap1s3, Ap3m2, Ap4e1, Apba3, Apc2, Appl2, Aqp4, Arf1, Arf6, Arfgef1, Arhgap18, Arhgap22, Arhgap9, Arhgdig, Arhgef3, Arid1b,
Arid3a, Arid5a, Arid5b, Arl15, Arl8a, Arsg, Asah1, Asap2, Asb2, Ascc2, Ascl1, Asf1a, Asnsd1, Asprv1, Ass1, Asxl3, Atf3, Atf6, Atp10b, Atp1a4, Atp1b2, Atp6v0a1, Atp8a2, Atp8b1, Atxn1,
Auh, Avpi1, Avpr1a, Axin2, B3gat2, B4galnt2, B4galt3, B4galt4, Bag1, Bahcc1, Baiap2, Bard1, Barx1, Basp1, Batf3, Baz1a, Bbc3, Bcas1, Bcas2, Bcl11b, Bclaf1, Bcr, Bdkrb1, Bdkrb2, Becn1,
Bicc1, Blzf1, Bmp2, Bmp6, Bmpr2, Boc, Bptf, Bsg, Bspry, Btbd7, Btn2a2, Bub1b, C1qtnf1, C2cd4c, C2cd4d, C4a, Cabp4, Cabp7, Cacna1e, Cacna1g, Cacna1i, Cacna1s, Cacna2d1, Cacna2d2, Cacna2d3,
Cacng2, Cadm3, Calb2, Calr3, Camk1g, Camk2n1, Camk2n2, Cand1, Capn11, Capns1, Card14, Casp8, Cbfa2t2, Cbln2, Cbx1, Cbx4, Cbx8, Ccar1, Ccdc138, Ccdc152, Ccdc154, Ccdc34, Ccdc40, Ccdc47, Ccdc6,
Ccdc63, Ccdc83, Ccdc85a, Ccdc85c, Ccdc88c, Ccl5, Ccnd2, Ccng1, Ccno, Ccnt2, Cd14, Cd160, Cd200, Cd34, Cd37, Cd80, Cdc42bpa, Cdc42se1, Cdc6, Cdcp2, Cdh11, Cdh23, Cdh6, Cdh7, Cdhr2,
Cdk12, Cdk13, Cdk17, Cdk19, Cdk5r1, Cdkn1a, Cdkn2aip, Cdyl, Cela1, Cenpf, Cenph, Cep290, Cep97, Cercam, Cerk, Cflar, Chchd10, Chd1, Chd3, Chd4, Chdh, Chit1, Chordc1, Chpt1, Chrm1,
Chrng, Chst10, Cimap1d, Cinp, Cited2, Cited4, Cks1b, Clasp1, Cldn5, Cldn7, Clip1, Clip4, Clk1, Clk2, Cln5, Cltb, Cmtm5, Cnga3, Cnih3, Cnot2, Cntn2, Cobll1, Cog3, Col13a1, Col18a1,
Col1a1, Col23a1, Col5a3, Col6a1, Col6a2, Col9a1, Cops7b, Coq10b, Coro1a, Coro6, Cpne8, Cpxm1, Creb3l3, Creld2, Crhbp, Crhr1, Crip3, Cript, Crlf3, Cryba1, Cs, Cse1l, Csf2, Csf2ra, Csf3,
Csmd3, Csnk1d, Cspp1, Csrp2, Cstb, Ctdsp2, Ctla4, Ctsg, Cul3, Cul7, Cxcr2, Cyb5r1, Cybrd1, Cygb, Cyp27b1, Cyp2u1, Cytl1, Dapk1, Dazap2, Dbndd1, Dcbld1, Ddhd1, Ddx41, Dedd, Def6,
Degs1, Des, Dgcr2, Dhrs2, Dhrs7b, Dicer1, Dimt1, Dip2c, Diras2, Dlgap1, Dlx2, Dlx3, Dlx4, Dmrt2, Dmrta2, Dna2, Dnajb2, Dnajb7, Dnajc14, Dnajc4, Dner, Dnlz, Dnmbp, Dnmt3b, Dnmt3l,
Dnpep, Dntt, Dnttip1, Doc2b, Dock10, Dock9, Dok3, Dpm3, Drc8, Drd4, Drg2, Dsel, Dus1l, Dusp14, Dusp28, Dync1h1, Dynll2, Dyrk1a, Dyrk2, Dyrk3, Dzip1, E2f3, E2f7, Eapp, Ebf2,
Echdc3, Eef1a2, Efna5, Egfr, Egln2, Egr2, Egr3, Eid3, Eif4e, Eif4g1, Eif4h, Eif5b, Elane, Elavl4, Elfn2, Emb, Eml1, Eml2, Emx1, Enc1, Endog, Endou, Enox1, Enpp1, Eomes,
Ep400, Epha7, Epm2a, Erbb3, Esrp1, Esrrg, Esyt2, Etaa1, Etfa, Etv5, Exoc7, Eya1, Eya4, F2rl2, F5, Fabp7, Fam117a, Fam135a, Fam135b, Fam171a2, Fam181b, Fam186b, Fance, Farp1, Fbll1,
Fbxl19, Fbxo5, Fchsd1, Fcrl6, Fdft1, Fermt2, Fezf1, Fgd6, Fgf18, Fgf2, Fgf9, Fhl5, Fibcd1, Fjx1, Fkbp10, Fkbp14, Fkbp5, Fmn2, Fmnl1, Fmo2, Fn1, Fndc3b, Fnip2, Fos, Foxa1,
Foxc1, Foxd1, Foxd4, Foxe1, Foxf2, Foxg1, Foxj1, Frat2, Frg1, Frk, Frmd5, Frmd6, Frrs1, Frs2, Fry, Fst, Fut1, Fyn, Fzd2, Fzd8, Gabrb1, Gabrb2, Gabrr3, Gadd45b, Gal3st2,
Galnt14, Galnt4, Galr2, Gap43, Gapvd1, Gart, Gas2l2, Gas2l3, Gbx2, Gcgr, Gdf11, Gdf5, Gdf7, Gdi2, Gipc2, Gjd3, Gli2, Glipr1l2, Glmn, Glrb, Glrx2, Gls, Glul, Glyat, Gmpr,
Gna11, Gna13, Gna14, Gna15, Gnat2, Gnaz, Gnptab, Gns, Golga5, Golim4, Gp1ba, Gpaa1, Gpatch2, Gpatch8, Gpbp1, Gpc6, Gpld1, Gpr137c, Gpr25, Gpr37l1, Gpr45, Gpr84, Gpr88, Gps1, Gpx2,
Gpx8, Grap, Grb10, Grem2, Grifin, Grip1, Grm1, Grm4, Grn, Gsc, Gstt1, Gstt2, Gstt4, Gtf2a1, Gtf3c2, Gucy1a2, Gxylt1, Hace1, Hacl2, Haghl, Hal, Hbegf, Hcfc2, Hdac11, Hdac5,
Hecw2, Hes1, Hes2, Hes7, Hexim2, Hey2, Hibch, Hif3a, Hint1, Hint3, Hira, Hivep1, Hivep2, Hk1, Hlcs, Hlx, Hmga1, Hmga2, Hmgcl, Hmgn1, Hmx2, Hmx3, Hnrnph1, Homer2, Homer3,
Hormad2, Hoxb2, Hoxb5, Hoxb7, Hoxb9, Hoxc10, Hoxc13, Hoxc5, Hoxc6, Hoxc8, Hoxd8, Hps3, Hps6, Hrh4, Hs6st3, Hsd17b14, Hsf5, Hsp90aa1, Icam4, Ide, Idh3b, Idi2, Ier5, Ier5l, Ifna1,
Ifna13, Ifnar2, Igdcc3, Igf1, Igf2bp1, Igf2r, Igfbp2, Igfbp3, Igfbp5, Igfbp6, Igsf8, Ikzf1, Ikzf2, Il10rb, Il11, Il12b, Il12rb1, Il13, Il21, Il22ra1, Il22ra2, Il23a, Il31ra, Il5, Inhba,
Ino80d, Inpp1, Inpp4a, Inpp5e, Inpp5j, Rif1, Insm2, Ipo11, Ippk, Iqgap2, Iqsec1, Irak1bp1, Irx1, Irx4, Itga3, Itga5, Itga7, Itgb3, Itgb4, Itgb8, Itih3, Itln1, Ivd, Jag2, Jdp2,
Jmjd1c, Jmy, Jph1, Jup, Kat5, Katnal2, Kcnc1, Kcnh4, Kcnh8, Kcnj10, Kcnj12, Kcnj16, Kcnj6, Kcnk10, Kcnk2, Kcnk4, Kcnma1, Kcnmb1, Kcnq5, Kcns1, Kctd16, Kctd18, Kctd20, Kdm1b, Kdm3b,
Kdm4a, Kdm5b, Khnyn, Kif14, Kif21a, Kif21b, Kif26b, Kif5a, Kifc1, Klc1, Klf5, Klhl11, Klhl23, Klhl24, Klhl29, Klhl36, Kpna3, Kremen2, Krt13, Krt15, Krt16, Krt39, Krt73, Krt85, Krt86,
Krtap1-5, Krtap10-10, Krtap13-1, Krtap4-1, Krtap4-16, Krtap4-9, Lactb2, Lamc3, Larp1, Lbx1, Ldlrad2, Lemd1, Leng1, Lgals7, Lgi3, Lgmn, Lgr5, Lhpp, Lhx1, Lhx3, Lhx6, Lhx9, Lias, Lin28b, Lipt1,
Litaf, Tbx1, Llph, Lman2l, Lmbrd1, Lmtk2, Lpcat1, Lpgat1, Lpin2, Lrp11, Lrpprc, Lrrc15, Lrrn2, Ltbp3, Lypd2, Lypd6, Lypla1, Lyplal1, Lyrm7, Macrod2, Madcam1, Mael, Magi1, Man1a2, Man1c1, Manbal,
Map2k6, Map3k13, Map3k5, Map4k1, Mapk9, Marcks, Marco, Mark1, Mars2, Mb, Lpcat4, Mbtd1, Mcl1, Mcm6, Mcm9, Mdga1, Mdm2, Mecom, Med13, Med16, Med21, Med7, Mefv, Megf6, Meox2,
Mex3a, Mex3b, Mex3d, Mfap2, Mfsd1, Mfsd6, Mgat5, Mgat5b, Mink1, Mlh3, Mllt6, Mlst8, Mmab, Mmp13, Mmrn2, Mnt, Mpeg1, Pfn2, Mpl, Mpp3, Mpzl1, Mreg, Mrm1, Mrps5, Mrps9, Msc,
Msi2, Msl1, Msl2, Psap, Mthfd2, Mtmr10, Mtmr6, Mtss1, Mxd3, Mxra8, Myadml2, Myb, Mybpc1, Mybpc2, Mycn, Myf5, Myh13, Myh9, Myl1, Myl3, Myoc, Myog, Naalad2, Nab1, Nap1l1,
Narf, Nat8, Nat8l, Nbeal1, Nbeal2, Nbr1, Ncoa1, Ncoa2, Nde1, Drg1, Ndrg2, Ndufa11, Ndufb7, Ndufv1, Nefh, Nek7, Nenf, Neu2, Neurod2, Neurog3, Nfil3, Nfkb2, Nfkbie, Nhlrc3, Nhlrc4,
Nid2, Nipbl, Nkain2, Nkd2, Nkx2-1, Nkx2-6, Nme1, Nobox, Arc, Myc, Nop16, Nop58, Notch3, Npas2, Npl, Nppc, Nptx1, Nqo2, Nr1d1, Nr2e1, Nrbp2, Nrcam, Nrp2, Nrtn, Nsd1, Nsfl1c,
Nsg2, Nsun4, Nt5dc3, Nt5m, Ntf3, Ntn1, Ntn3, Ntrk3, Nucks1, Nudt22, Nudt4, Nup107, Nus1, Nxf1, Nxph1, Nxph4, Oaz1, Obscn, Oca2, Ogfrl1, Olig1, Olig2, Olig3, Onecut1, Onecut2,
Onecut3, Oplah, Id3, Osbp, Osr1, Otop2, Otos, Otud1, Ovol1, Oxsr1, P2rx1, P2rx3, Pa2g4, Pabpc1, Padi6, Pafah1b1, Paip1, Pak2, Paqr7, Parp10, Pars2, Pax2, Pax3, Pax5, Pax6,
Pax8, Pax9, Pbld1, Pbx1, Pbx2, Pcbd1, Pcbd2, Pcbp3, Pcdh15, Pcdh8, Pcdhac1, Pcdhb13, Pcdhb6, Pcdhga12, Pcdhgb5, Pcgf2, Pcmtd1, Pcolce, Pcsk6, Pdcd2, Pde10a, Pdss2, Pdxp, Pdzd2, Pdzrn4,
Pelo, Per1, Perp, Pex3, Pfkfb3, Pfkl, Pgm5, Pgrmc2, Phf3, Phip, Phlda3, Phlpp1, Phospho1, Phyhd1, Pid1, Pik3c2b, Pik3cg, Pik3ip1, Pip4k2a, Pip5kl1, Pipox, Pitpna, Pitrm1, Pitx1, Pkdcc,
Pkia, Pklr, Pkp1, Pla2g3, Plagl2, Plcd3, Plcd4, Plcl1, Plcl2, Plek, Plekha2, Plekha6, Plekhg1, Plekhh3, Plekhm3, Plin4, Plk1, Plk2, Plk4, Plk5, Plxna2, Plxna4, Plxnc1, Plxnd1, Pmepa1,
Pnma1, Pnmt, Pnpla8, Poc5, Pofut4, Pold2, Polr2a, Rbp7, Polr3b, Porcn, Pou2f2, Pou3f1, Pou3f2, Pou3f3, Ppia, Ppif, Ppil4, Ppm1a, Ppm1d, Ppp1r1b, Ppp1r2, Ppp1r3g, Ppp1r7, Ppp2r5a, Ppp2r5c,
Ppp2r5d, Ppp3cc, Praf2, Prdm14, Prdm16, Prdm4, Prdm9, Prdx3, Prdx6, Prelp, Prickle1, Prim1, Prkag1, Prlh, Prm1, Prmt1, Prokr2, Prox1, Prpf19, Prpf40b, Prpf4b, Prr18, Psca, Psen2, Psma3,
Psmd1, Psmd7, Ptbp2, Pten, Ptgds, Ptges3, Pth1r, Ptma, Ptms, Ptp4a2, Ptpdc1, Ptpn14, Ptpn22, Ptpn7, Ptprk, Ptprn2, Ptprr, Pttg1ip, Ptx3, Pum2, Purb, Pvr, Pwp1, Pwp2, Pwwp2a,
Pxk, Pxt1, Pycard, Tns1, R3hcc1, Rab10, Rab15, Rab1b, Rab21, Rab23, Rab36, Rab37, Rab5b, Rabif, Rae1, Ralbp1, Ralgapa1, Ralgps1, Ralgps2, Ranbp17, Ranbp9, Rap2a, Raph1, Rasgef1c, Rasgrp1, Rasgrp2,
Rasl10a, Rasl10b, Rassf10, Rbms2, Rbp3, Rcor2, Rdh10, Rdm1, Reep3, Reg4, Rep15, Rere, Rev3l, Rexo1, Rfesd, Rfng, Rfx8, Rgmb, Rgs1, Rgs14, Rgs20, Rgs3, Rgs5, Rhbdl3, Rhoh,
Rhoq, Ric8b, Rimbp2, Rims1, Rims2, Riok3, Rmnd1, Rnase6, Rnf145, Rnf146, Rnf152, Rnf169, Rnf185, Rnf216, Rnf217, Rom1, Ror2, Rp1, Rpl10a, Rpl27, Rpl31, Rpl41, Rpn1, Rpp14, Rprml,
Rps15, Rps20, Rps6kl1, Rraga, Rreb1, Rtkn, Rtn3, Rtn4rl1, Rufy2, Rwdd1, S100z, S1pr4, Sack1e, Sall3, Samhd1, Sash1, Scarf1, Scgb3a1, Scn11a, Scpep1, Scrn2, Scrt1, Sdha, Sdr9c7, Sec14l3,
Sec24c, Sec63, Secisbp2, Sema4c, Senp3, Senp6, Serinc2, Serinc5, Serpinb7, Serpine2, Serpinf1, Sertad2, Setd7, Aig1, Sf3b1, Sft2d3, Sftpa1, Sgcb, Sgk3, Sh2b3, Sh2d3c, Sh3pxd2b, She, Shisa6, Shisa7,
Shisa9, Shmt1, Shq1, Sidt1, Sik3, Sim1, Sirt1, Six3, Six5, Slamf8, Slc11a1, Slc11a2, Slc12a8, Slc14a1, Slc16a10, Slc16a11, Slc16a13, Slc16a8, Slc16a9, Slc17a5, Slc22a4, Slc23a3, Slc25a11, Slc25a29, Slc25a3,
Slc25a35, Slc27a1, Slc28a3, Slc29a2, Slc29a3, Slc2a1, Slc2a12, Slc2a2, Slc2a4, Slc30a9, Slc35a3, Slc35d3, Slc35e4, Slc35f5, Slc38a2, Slc39a10, Slc39a6, Slc43a2, Slc45a2, Slc45a3, Slc46a3, Slc4a2, Slc4a7, Slc5a8, Slc7a10,
Slc8a3, Slco5a1, Slfn5, Slit1, Slitrk1, Slitrk6, Smad5, Smap1, Smarcad1, Smarcb1, Smarcd1, Smg7, Smtnl2, Smurf2, Sned1, Snrpe, Sntb1, Snx13, Snx32, Snx6, Snx9, Soat1, Sobp, Socs2, Socs3,
Sorbs3, Sox10, Sox11, Sox13, Sox4, Sox5, Sox9, Sp4, Sp8, Spag7, Sparc, Sparcl1, Spata24, Spats2l, Sphk1, Spint1, Spire1, Spmap2, Spns2, Spock2, Spred2, Sprr1a, Spry2, Spz1, Sqle,
Srbd1, Srebf2, Srgap1, Srgap2, Srp14, Srp68, Srrm3, Ssbp2, St3gal1, St6galnac4, Stab1, Stac2, Stau2, Stc1, Stc2, Steap4, Stim2, Stk11, Stk25, Stk38, Stmn3, Strada, Strn, Strn3, Stx7,
Sumo1, Suox, Supt16, Susd3, Suz12, Sv2a, Sv2c, Sycp3, Syde1, Synj1, Syt1, Syt11, Syt14, Syt9, Taar6, Tab2, Taco1, Tacr2, Taf2, Taf6l, Taf9, Tagln2, Tanc2, Taok1, Tbc1d12,
Tbc1d30, Tbx2, Tcea1, Tcf7l2, Tchhl1, Tcp11l2, Tdg, Tdrd3, Tdrd5, Tead3, Tekt4, Terf1, Tfb1m, Tgfbrap1, Tgif1, Thada, Thoc3, Thoc5, Tia1, Tigit, Tirap, Tle3, Tlx3, Tmed9, Tmem101,
Tmem114, Tmem121, Tmem131, Tmem132e, Tmem14c, Tmem150a, Tmem169, Tmem170b, Tmem175, Tmem184b, Tmem191, Tmem198, Tmem40, Tmem70, Tmem98, Tmpo, Tmtc2, Tnf, Tnfrsf12a, Tnfrsf21, Tnfsf14, Tnfsf4, Tnk1, Tnks2, Tnrc18,
Tns3, Tob2, Tomm22, Tomm6, Top1mt, Tor1aip2, Tpr, Tpsg1, Traf3ip2, Trak2, Trappc6b, Trib2, Trim13, Trim27, Trim37, Trim40, Trim41, Trim7, Trim9, Triobp, Trip6, Trmt11, Trmt61a, Trpm2, Trpv1,
Trpv2, Tsc1, Tsga10, Tshz3, Tslp, Tsn, Tspan1, Tspan31, Tspan5, Tssk3, Ttc19, Ttc34, Ttc39c, Ttc9, Ttyh2, Tuba1c, Tubal3, Tubb2b, Tubg2, Tulp2, Twist1, Twist2, Txlna, Txnl4a, Tyro3,
Ubash3a, Ubb, Ube2f, Ube2g2, Ube2n, Ube2t, Ube2v1, Ube2z, Ublcp1, Ubqln1, Ubtd2, Ubtf, Ubxn1, Ubxn6, Uck2, Ucn, Ucn2, Ufm1, Uggt2, Ugt1a9, Uhmk1, Uhrf1, Ulk2, Unc119, Unc80,
Upk3a, Uqcrq, Usp44, Ust, Uxs1, Vamp3, Vash1, Vash2, Vasp, Vcl, Vegfc, Vgll3, Vipr2, Vpreb3, Vps13a, Vps26a, Vps26b, Vps4b, Vps54, Vsnl1, Wasf1, Wdfy2, Wdr26, Wdr64, Wdr75,
Wfikkn2, Whr1, Wipi1, Wnk2, Wnt10a, Wnt10b, Wnt3a, Wnt5a, Wnt5b, Wnt7b, Wnt9b, Xbp1, Xkr4, Xpo7, Xpot, Xrcc5, Ydjc, Yod1, Ywhaz, Yy1, Zap70, Zbtb16, Zbtb2, Zbtb25, Zbtb32,
Zbtb4, Zbtb41, Zbtb45, Zbtb7a, Zbtb7b, Zbtb7c, Zbtb9, Zc3h10, Zc3h7b, Zc3hc1, Zcchc17, Zcchc9, Zdbf2, Zdhhc17, Zdhhc5, Zdhhc6, Zdhhc8, Pex1, Zfp69, Zfpm2, Zfyve1, Zg16, Zmynd11, Zmynd15, Zmynd19,
Znhit3, Znrf3, Zswim6, Zyx

Set: MNX1 26342078 ChIP-Seq MIN6-4N Mouse
Study: PMID:26342078
